Gene list: PMC4770084-ncomms10767-s5.xls-B - Down At T2 - Responders-Gene
Species: Homo sapiens
Database: Enrichr library Rummagene signatures
Study: PMC4770084
Set type: gene sets mined from supplementary tables of open-access papers
Resource: https://rummagene.com/

Labelled down (161):
MS4A4A RAB13 CKS2 TRAPPC6B SQSTM1 SLC38A6 PUM3 SPRN SLAMF9 MYBL2 HSPB1 NUPR1 CD72 COQ3 CCL4L1 AKR1C2 PLXNA1 PTPRO FZD4 VWCE ZNF260 TRMT5 CATSPER2 CLN8 CCL4L2
RNASE1 ADA TNFRSF11A COA3 ME3 RARS1 LAT ZC3HC1 TPRA1 DDX56 TPSAB1 HS3ST1 METTL1 PALD1 TMEM138 VEGFB NOP16 EGR2 JCHAIN ZNF444 PTGFRN MT1X TRIP6 MRPL46 AKR1C4
NQO1 ANKRD46 BYSL WDR75 NR1H3 MINPP1 CD276 LYPLAL1 TIPE2 CXCL3 RHBDD3 CCDC127 PXDC1 DCSTAMP ZBTB3 GDF15 RIOX1 MRTO4 ELMO3 FCRLA C1QC SRPRB CDC16 MED18 TCL1A
IL21R DLL1 CCRL2 ARL2 UAP1L1 SHD DYNC2I2 WDR89 NCOA5 SPAG16 CIAO3 H2AX SLC41A2 AKR1C3 CD22 PDK4 ITPRIPL2 ENDOV USP11 ABCD3 SDSL ACAT1 GEMIN6 INF2 CCL4
ASB1 OTOA THOC3 CXCL1 SERPINE1 SOWAHC COMMD3 TIMM21 HRH1 ERMARD CCR5 MT2A BCAR3 ID3 PTRH2 RGL1 KIFC3 SIGLEC6 TIMM8A AKR1C1 LTO1 ST18 STX4 LTK AVPI1
TTC8 RHPN1 BET1 CXCL2 EIF5B MS4A4E MTERF3 PLIN2 NCS1 HMGCL MTLN TPM2 SLC66A1 CYP2S1 MTRFR SOCS2 OSGIN1 CMKLR1 RASAL1 MZB1 TEFM CTU1 GSDME TM2D2 TPSB2
HTRA1 DAB2 TRIP10 UST MRPL27 VSIG4 FASTKD4 TMEM51 MOCS3 TFAP4 CD33
